negative regulation of hyaluronan biosynthetic process (GO:1900126)
Homo sapiens, miEAA, GO Annotations indirect mature

microRNAs (58):
hsa-miR-663a, hsa-miR-106b-5p, hsa-miR-877-3p, hsa-miR-377-3p, hsa-miR-199a-5p, hsa-miR-4326, hsa-miR-211-5p, hsa-miR-324-3p, hsa-miR-544a, hsa-miR-19b-3p, hsa-let-7e-5p, hsa-miR-382-5p, hsa-miR-539-3p, hsa-miR-144-3p, hsa-miR-122-5p, hsa-miR-15b-5p, hsa-miR-381-3p, hsa-miR-485-3p, hsa-miR-30b-5p, hsa-miR-195-3p, hsa-miR-130a-3p, hsa-miR-1-3p, hsa-miR-503-5p, hsa-miR-155-5p, hsa-miR-6891-3p,
hsa-miR-99a-3p, hsa-miR-16-5p, hsa-miR-106a-5p, hsa-miR-103a-3p, hsa-miR-376a-5p, hsa-miR-29b-1-5p, hsa-miR-675-5p, hsa-miR-17-5p, hsa-miR-1236-3p, hsa-miR-29b-3p, hsa-miR-487a-3p, hsa-miR-34a-5p, hsa-miR-6780a-3p, hsa-miR-21-5p, hsa-miR-24-3p, hsa-miR-543, hsa-miR-422a, hsa-miR-6758-3p, hsa-miR-6072, hsa-miR-30a-5p, hsa-miR-185-5p, hsa-miR-92a-3p, hsa-miR-93-5p, hsa-miR-744-5p, hsa-miR-590-5p,
hsa-miR-7111-3p, hsa-miR-221-3p, hsa-miR-574-3p, hsa-miR-633, hsa-miR-484, hsa-miR-6881-3p, hsa-miR-146a-5p, hsa-miR-615-3p
